# ion channel complex

Organism: Homo sapiens
Source: Harmonizome dataset GO Cellular Component Annotations 2015
Set type: cellular component

A protein complex that spans a membrane and forms a water-filled channel across the phospholipid bilayer allowing selective ion transport down its electrochemical gradient. (Gene Ontology, GO_0034702)

Genes (269):
KCNC1, KCNV1, GABRR3, KCNJ14, ABCC9, CATSPER1, DLG4, GRIK1, KCNAB2, GABRR1, HSPA2, KCNG2, CATSPERB, KCNQ1, DPP6, KCNIP1, CACNG1, PDE4D, KCNMB2, GRIA3, PKD1L1, TTYH3, AKAP6, CACNA1F, GRIN2B,
CLIC2, CATSPER4, GLRA3, PDE4B, DLG2, CACNG7, BEST1, SCN3A, CATSPERG, KCNA4, ANO6, CHRNE, KCNC3, NETO2, CACNA2D2, FKBP1B, CACNG4, LRRTM4, KCNA3, VWC2L, CNTNAP2, GRIA1, CHRND, KCNT2, SHISA6,
KCNAB1, KCNE5, FXYD3, PRKACA, SHANK2, PKD1L3, GRIN2A, KCNMB3, CATSPER3, ABCC8, KCNK4, SCN2B, SCN7A, NOS1, SCN1B, CLIC5, SCN4B, CASQ2, BEST4, GABRE, NLGN1, PKD2L1, CNTNAP1, KCNH5, CACNA1S,
OLFM2, GABRA3, CATSPER2, GRIK2, KCNJ3, KCNH4, KCNJ5, OLFM3, ANO1, KCNK6, CLIC3, TRDN, MCU, GABRB3, CACNG2, LRRC8A, GABRA6, TTYH1, TRPC4, KCNK2, CACNA2D4, GABRQ, SCN11A, CHRNB3, KCND1,
CLCN2, SHANK1, CACNB1, KCNS1, SCN9A, SCN2A, CACNG5, BEST3, GRIK5, GRIA2, KCNIP4, KCNS3, KCNQ5, CPT1C, SESTD1, CNGB1, CHRNA2, SCN5A, SCNN1B, GABRB1, SCN1A, CNTN2, CACNA1E, CACNB3, KCNMB4,
KCNMB1, GRIN1, CHRNB4, CHRNA9, KCNIP2, GABRA4, KCNQ2, KCNB2, SCN3B, SACM1L, CACNG8, KCNG3, GRIA4, KCNA2, KCNV2, CFTR, CAMK2D, CACNA1G, CATSPERD, SMDT1, KCNE1, CATSPERE, KCNK1, KCNIP3, CLCN1,
KCNJ16, CLCNKB, ABHD12, GABRB2, FXYD1, CACNA1H, SCNN1G, DLG3, KCNC2, GABRR2, KCNT1, EPS8, KCNN1, CACNA1C, MICU2, GLRA4, CACNA1B, CACNB2, GRIK3, KCNJ1, KCND2, OLFM1, LRRC26, ATP2A1, KCNQ4,
CHRNA1, KCNJ4, CLIC1, GLRA1, HCN2, ABHD6, BEST2, ANO2, GLRB, CHRNA5, KCNA5, KCNA10, CHRNA4, AKAP9, SCN4A, SCNN1A, KCNN4, TTYH2, GABRG1, PTPA, KCNQ3, KCNG1, KCNU1, KCNG4, KCNB1,
NOS1AP, KCNC4, CACNB4, NETO1, CACNA2D3, SCN8A, CACNA1A, KCNS2, KCNA1, GABRA5, GRID1, KCND3, CHRNG, GRIK4, PORCN, CACNA2D1, CHRNB2, CTTN, SCN10A, CLIC6, KCNE2, KCNE3, CACNG3, CHRNA3, KCNJ6,
TRPC5, CACNA1D, GRID2, CACNG6, CNIH2, CHRNA10, GRIN2C, PPM1A, KCNJ8, KCNF1, GABRP, KCNA7, GLRA2, SLC26A6, STXBP5, HERPUD1, CHRNB1, MICU1, KCNH2, CLIC4, GRIN3A, DLG1, KCNH1, GRIN3B, KCNMA1,
GABRA1, KCNJ2, CNIH3, GABRA2, CACNA1I, KCNA6, PTK2B, KCNJ11, GABRD, CHRNA6, MCUB, CLCC1, GABRG3, VWC2, CLCNKA, RYR2, GRIN2D, GABRG2, SHISA9

Link: http://amigo.geneontology.org/amigo/term/GO:0034702
